Organism: Mus musculus
Source: Gene Ontology annotations
Aspect: biological process
Evidence codes: IMP mutant phenotype; ISO sequence orthology

Genes annotated directly (8):
- Akap6 (A kinase anchor protein 6): involved in, ISO
- Grin2b (glutamate receptor, ionotropic, NMDA2B (epsilon 2)): acts upstream of or within, IMP (regulates cAMP/PKA signal transduction) PMID:24336715
- Lrrk2 (leucine-rich repeat kinase 2): involved in, IMP (occurs in cerebral cortex neuron) PMID:24464040
- Pde10a (phosphodiesterase 10A): acts upstream of or within, IMP PMID:18923023
- Pde4a (phosphodiesterase 4A, cAMP specific): acts upstream of or within, IMP PMID:18923023
- Pde4d (phosphodiesterase 4D, cAMP specific): involved in, ISO
- Sctr (secretin receptor): involved in, ISO
- Sesn2 (sestrin 2): acts upstream of or within, IMP PMID:22958918

Further genes annotated to more specific terms (63):
- Adcyap1 (adenylate cyclase activating polypeptide 1)
- Adcyap1r1 (adenylate cyclase activating polypeptide 1 receptor 1)
- Adgrv1 (adhesion G protein-coupled receptor V1)
- Adipoq (adiponectin, C1Q and collagen domain containing)
- Adora2b (adenosine A2b receptor)
- Adrb2 (adrenergic receptor, beta 2)
- App (amyloid beta precursor protein)
- Calcr (calcitonin receptor)
- Chga (chromogranin A)
- Crh (corticotropin releasing hormone)
- Crhr1 (corticotropin releasing hormone receptor 1)
- Crhr2 (corticotropin releasing hormone receptor 2)
- Ece1 (endothelin converting enzyme 1)
- Ghrh (growth hormone releasing hormone)
- Gip (gastric inhibitory polypeptide)
- Gpr3 (G-protein coupled receptor 3)
- Iapp (islet amyloid polypeptide)
- Insl3 (insulin-like 3)
- Lpar1 (lysophosphatidic acid receptor 1)
- Mc1r (melanocortin 1 receptor)
- Mif (macrophage migration inhibitory factor (glycosylation-inhibiting factor))
- Myom1 (myomesin 1)
- Nps (neuropeptide S)
- Npsr1 (neuropeptide S receptor 1)
- Nrxn1 (neurexin I)
- Nucb2 (nucleobindin 2)
- Oprl1 (opioid receptor-like 1)
- Pde11a (phosphodiesterase 11A)
- Pde1a (phosphodiesterase 1A, calmodulin-dependent)
- Pde1b (phosphodiesterase 1B, Ca2+-calmodulin dependent)
- Pde1c (phosphodiesterase 1C)
- Pde2a (phosphodiesterase 2A, cGMP-stimulated)
- Pde3a (phosphodiesterase 3A, cGMP inhibited)
- Pde3b (phosphodiesterase 3B, cGMP-inhibited)
- Pde4b (phosphodiesterase 4B, cAMP specific)
- Pde4c (phosphodiesterase 4C, cAMP specific)
- Pde5a (phosphodiesterase 5A, cGMP-specific)
- Pde6a (phosphodiesterase 6A, cGMP-specific, rod, alpha)
- Pde6b (phosphodiesterase 6B, cGMP, rod receptor, beta polypeptide)
- Pde6c (phosphodiesterase 6C, cGMP specific, cone, alpha prime)
- Pde7a (phosphodiesterase 7A)
- Pde7b (phosphodiesterase 7B)
- Pde8a (phosphodiesterase 8A)
- Pde8b (phosphodiesterase 8B)
- Pde9a (phosphodiesterase 9A)
- Pebp1 (phosphatidylethanolamine binding protein 1)
- Pja1 (praja ring finger ubiquitin ligase 1)
- Pja2 (praja ring finger ubiquitin ligase 2)
- Pkia (protein kinase inhibitor, alpha)
- Prkar1a (protein kinase, cAMP dependent regulatory, type I, alpha)
- Prkar1b (protein kinase, cAMP dependent regulatory, type I beta)
- Prkar2a (protein kinase, cAMP dependent regulatory, type II alpha)
- Prkar2b (protein kinase, cAMP dependent regulatory, type II beta)
- Rab13 (RAB13, member RAS oncogene family)
- Ramp3 (receptor (calcitonin) activity modifying protein 3)
- Rbm12 (RNA binding motif protein 12)
- Rps23rg1 (ribosomal protein S23, retrogene 1)
- Sct (secretin)
- Spatc1l (spermatogenesis and centriole associated 1 like)
- Stk25 (serine/threonine kinase 25 (yeast))
- Taar1 (trace amine-associated receptor 1)
- Ucn (urocortin)
- Vip (vasoactive intestinal polypeptide)

GO term: regulation of cAMP/PKA signal transduction
Any process that modulates the frequency, rate or extent of cAMP/PKA signal transduction.
Identifier: GO:0141161
Synonyms: regulation of cAMP/PKA signaling
Parent terms: is a regulation of intracellular signal transduction
Regulates: regulates cAMP/PKA signal transduction
Child terms with annotated genes: negative regulation of cAMP/PKA signal transduction (32); positive regulation of cAMP/PKA signal transduction (34)
